# CTB-12A17.3

Organism: Homo sapiens
Source: miEAA, NPInter precursor

microRNAs (4):
- hsa-mir-196a-2
- hsa-mir-216b
- hsa-mir-29c
- hsa-mir-421
